Organism: Mus musculus
Source: DoRothEA
Confidence scale: A (highest, curated) to E (lowest, predicted from motifs or co-expression)

Confidence A, negative mode of regulation (20):
- Akt1 (Akt serine/threonine kinase 1)
- Ar (androgen receptor)
- Col1a1 (collagen, type I, alpha 1)
- Col1a2 (collagen, type I, alpha 2)
- Ctcf (CCCTC-binding factor)
- Cyp19a1 (cytochrome P450, family 19, subfamily a, polypeptide 1)
- Fn1 (fibronectin 1)
- Il1a (interleukin 1 alpha)
- Serpina3a (serine (or cysteine) peptidase inhibitor, clade A, member 3A)
- Serpina3b (serine (or cysteine) peptidase inhibitor, clade A, member 3B)
- Serpina3c (serine (or cysteine) peptidase inhibitor, clade A, member 3C)
- Serpina3f (serine (or cysteine) peptidase inhibitor, clade A, member 3F)
- Serpina3g (serine (or cysteine) peptidase inhibitor, clade A, member 3G)
- Serpina3i (serine (or cysteine) peptidase inhibitor, clade A, member 3I)
- Serpina3j (serine (or cysteine) peptidase inhibitor, clade A (alpha-1 antiproteinase, antitrypsin), member 3J)
- Serpina3k (serine (or cysteine) peptidase inhibitor, clade A, member 3K)
- Serpina3m (serine (or cysteine) peptidase inhibitor, clade A, member 3M)
- Serpina3n (serine (or cysteine) peptidase inhibitor, clade A, member 3N)
- Thbd (thrombomodulin)
- Timp1 (tissue inhibitor of metalloproteinase 1)

Confidence A, positive mode of regulation (163):
Ifng, Abcb1b, Il12b, Mmp3, Bcl3, Gstp1, Brca1, Lta, Cxcl10, Wt1, Tnf, Klk1b1, Ccl22, Cd69, Cdk4, Pde7a, Il5, Gstp2, Klk1b16, Birc5, Irf7, Bcl2l1, Klk1b11, Bcl2a1b, Nfkbia,
Ifnb1, B2m, Pdgfb, Mmp10, Ier3, Mmp13, Cd40, Serpine1, Bst1, Klk1b4, Bcl2a1a, Ptgs2, Plaur, Ccr7, Serpinb1b, Cd80, Cftr, Serpinb1a, Elf3, Myc, Csnk2a1, Klk1b8, Klk1b27, Icam1, Madcam1,
Trp53, Sele, Plau, Irf1, Ripk2, Ctsb, Tff3, Klk1b24, Il2, Klk1b22, Vcam1, Il12a, Ccl3, Nod2, Nqo1, Cflar, Cd86, Il1b, Gata3, Atf3, Vwf, Egfr, Fcgrt, Tnfsf10, Cr2,
Ccl2, Vegfd, Tnc, Cd74, Vegfc, Sod2, Klk1, Ccl5, Csf2, F8, Ccl4, Csf1, Nolc1, Socs3, Lpl, Ager, Adora1, Klk1b9, Agt, Pigr, Abcb1a, Serpinb1c, Gdnf, Il18, Edn1,
Tbx21, Tfpi2, Hmox1, Myb, Cd40lg, Pthlh, Birc2, Ccnd1, Mmp14, Fbp1, Mmp2, Mill1, Bcl2a1c, Birc3, Klk1b21, Mat2a, Tnfaip3, Vim, Rrm2b, Crmp1, Alox5ap, Amh, Klk1b26, Irf4, Bcl2a1d,
Il1rn, Fasl, Ebi3, Brca2, Cyp27b1, Nos2, A2m, Mill2, Il2ra, Il6, Hsd11b2, Nos3, Vegfa, Crp, Bcl2, Mmp9, Klk1b3, Il17c, Il10, Nos1, Traf2, Ptpn13, Ptafr, Junb, Il23a,
Ccl11, Klk1b5, Gadd45g, Hif1a, Fas, Traf1, Gadd45a, F3, Tlr2, Cd83, Xiap, Ccnd2, Il4

Transcription factor: Nfkb1 (nuclear factor of kappa light polypeptide gene enhancer in B cells 1, p105)
